GO term: dihydrolipoyllysine-residue succinyltransferase activity
Species: Gallus gallus
Database: Gene Ontology annotations
Description: Catalysis of the reaction: N(6)-[(R)-dihydrolipoyl]-L-lysyl-[2-oxoglutarate dehydrogenase complex component E2] + succinyl-CoA = N(6)-[(R)-S(8)-succinyldihydrolipoyl]-L-lysyl-[2-oxoglutarate dehydrogenase complex component E2] + CoA.
Identifier: GO:0004149
Synonyms: dihydrolipoamide S-succinyltransferase activity
Parent terms: is a S-succinyltransferase activity; is a catalytic activity, acting on a protein
Aspect: molecular function
Evidence codes: IEA electronic annotation

Genes annotated directly (1):
- DLST (dihydrolipoamide S-succinyltransferase): enables, IEA
